T-tubule (GO:0030315)
Rattus norvegicus, miEAA, GO Annotations indirect mature

microRNAs (19):
rno-miR-290 rno-miR-26b-5p rno-miR-378a-3p rno-miR-223-3p rno-miR-133a-3p rno-miR-133b-3p rno-miR-99a-5p rno-miR-7a-5p rno-miR-543-5p rno-miR-16-5p rno-miR-99b-5p rno-miR-383-5p rno-miR-30c-5p rno-miR-30a-3p rno-miR-151-5p rno-miR-1-3p rno-miR-100-5p rno-miR-499-5p rno-miR-320-3p
